Organism: Sus scrofa
Source: Gene Ontology annotations
Aspect: biological process
Evidence codes: IEA electronic annotation

Genes annotated directly (1):
- DCAF1 (DDB1 and CUL4 associated factor 1): involved in, IEA

GO term: cell competition in a multicellular organism
Competitive interactions within multicellular organisms between cell populations that differ in growth rates, leading to the elimination of the slowest-growing cells.
Identifier: GO:0035212
Parent terms: is a cellular process; is a regulation of growth; part of multicellular organism development
